Organism: Xenopus tropicalis
Source: Alliance of Genome Resources disease annotations
Evidence codes: IEA electronic annotation

Associated genes (1):
- eif4a2 (eukaryotic translation initiation factor 4A2): implicated via orthology, IEA based on EIF4A2 (Hsa)

Disease: neurodevelopmental disorder with hypotonia and speech delay
A syndrome characterized by global developmental delay, impaired intellectual development with poor or absent speech, and fine and gross motor delay that has material basis in heterozygous or compound heterozygous mutation in the EIF4A2 gene on chromosome 3q27.3.
Identifier: DOID:0070512
Synonyms: NEDHSS; NEURODEVELOPMENTAL DISORDER WITH HYPOTONIA AND SPEECH DELAY, WITH OR WITHOUT SEIZURES
Parent terms: is a autosomal genetic disease; is a epilepsy; is a syndrome; is a Neurodevelopmental Disorders
